Organism: Homo sapiens
Source: Harmonizome dataset HMDB Metabolites of Enzymes
Set type: metabolite
Association: protein-metabolite associations by manual literature curation
Measurement: association by literature curation

Genes (34):
- APOA1 (apolipoprotein A1)
- APOA4 (apolipoprotein A4)
- APOA5 (apolipoprotein A5)
- APOB (apolipoprotein B)
- APOC3 (apolipoprotein C3)
- APOE (apolipoprotein E)
- CD36 (CD36 molecule (CD36 blood group))
- CEL (carboxyl ester lipase)
- CES1 (carboxylesterase 1)
- CETP (cholesteryl ester transfer protein)
- CPT1A (carnitine palmitoyltransferase 1A)
- CPT1B (carnitine palmitoyltransferase 1B)
- CPT2 (carnitine palmitoyltransferase 2)
- DGAT1 (diacylglycerol O-acyltransferase 1)
- DGAT2 (diacylglycerol O-acyltransferase 2)
- LIPA (lipase A, lysosomal acid type)
- LIPC (lipase C, hepatic type)
- LIPE (lipase E, hormone sensitive type)
- LIPF (lipase F, gastric type)
- LIPG (lipase G, endothelial type)
- LPL (lipoprotein lipase)
- MGLL (monoglyceride lipase)
- MOGAT1 (monoacylglycerol O-acyltransferase 1)
- MOGAT2 (monoacylglycerol O-acyltransferase 2)
- MOGAT3 (monoacylglycerol O-acyltransferase 3)
- MTTP (microsomal triglyceride transfer protein)
- P4HB (prolyl 4-hydroxylase subunit beta)
- PLB1 (phospholipase B1)
- PNLIP (pancreatic lipase)
- PNLIPRP1 (pancreatic lipase related protein 1)
- PNLIPRP2 (pancreatic lipase related protein 2 (gene/pseudogene))
- PNPLA3 (patatin like domain 3, 1-acylglycerol-3-phosphate O-acyltransferase)
- PNPLA4 (patatin like domain 4, phospholipase and triacylglycerol lipase)
- SLC27A1 (solute carrier family 27 member 1)

Set: TG(20:4(5Z,8Z,11Z,14Z)/24:1(15Z)/20:5(5Z,8Z,11Z,14Z,17Z))
Link: http://www.hmdb.ca/metabolites/HMDB54173
